Curated Gene Ontology annotations of one organism
Evidence codes: ISS sequence or structural similarity

mitochondrial inner membrane (cellular component, GO:0005743)
- MT-CYB (Cytochrome b): located in, ISS

Organism: Trinomys eliasi
